Organism: Canis lupus familiaris
Source: Gene Ontology annotations
Aspect: biological process
Evidence codes: IBA biological aspect of ancestor; IEA electronic annotation

Genes annotated directly (1):
- ADA (adenosine deaminase): involved in, IBA; IEA

GO term: negative regulation of adenosine receptor signaling pathway
Any process that stops, prevents, or reduces the frequency, rate or extent of the adenosine receptor signaling pathway. The adenosine receptor pathway is the series of molecular signals generated as a consequence of an adenosine receptor binding to one of its physiological ligands.
Identifier: GO:0060169
Synonyms: negative regulation of adenosine receptor signalling pathway
Parent terms: is a negative regulation of G protein-coupled receptor signaling pathway; is a regulation of adenosine receptor signaling pathway
Regulates: negatively regulates G protein-coupled adenosine receptor signaling pathway
